# mir410

Organism: Homo sapiens
Source: Harmonizome dataset GeneRIF Biological Term Annotations
Set type: biological term
Association: gene-biological term associations from literature-supported statements describing functions of genes
Measurement: association by literature curation

microRNA 410. microRNAs (miRNAs) are short (20-24 nt) non-coding RNAs that are involved in post-transcriptional regulation of gene expression in multicellular organisms by affecting both the stability and translation of mRNAs. miRNAs are transcribed by RNA polymerase II as part of capped and polyadenylated primary transcripts (pri-miRNAs) that can be either protein-coding or non-coding. The primary transcript is cleaved by the Drosha ribonuclease III enzyme to produce an approximately 70-nt stem-loop precursor miRNA (pre-miRNA), which is further cleaved by the cytoplasmic Dicer ribonuclease to generate the mature miRNA and antisense miRNA star (miRNA*) products. The mature miRNA is incorporated into a RNA-induced silencing complex (RISC), which recognizes target mRNAs through imperfect base pairing with the miRNA and most commonly results in translational inhibition or destabilization of the target mRNA. The RefSeq represents the predicted microRNA stem-loop. [provided by RefSeq, Sep 2009] (NCBI Entrez Gene Database, 574434)

Genes (3):
- MIR410 (microRNA 410)
- MET (MET proto-oncogene, receptor tyrosine kinase)
- MIR329-1 (microRNA 329-1)
